Organism: Caenorhabditis elegans
Source: Gene Ontology annotations
Aspect: biological process
Evidence codes: IBA biological aspect of ancestor

Genes annotated directly (1):
- hpo-9 (BTB/POZ domain-containing protein 9): involved in, IBA

Further genes annotated to more specific terms (2):
- pdf-1 (Pigment dispersing factor homolog pdf-1)
- pdf-2 (Pigment dispersing factor homolog pdf-2)

GO term: circadian behavior
The specific behavior of an organism that recurs with a regularity of approximately 24 hours.
Identifier: GO:0048512
Synonyms: circadian rhythm behavior
Parent terms: is a rhythmic behavior; is a circadian rhythm
Child terms with annotated genes: locomotor rhythm (2)
